Compound: Metformin hydrochloride
Species: Homo sapiens
Database: DSigDB
Evidence: approved drug, PubChem bioassay activity

Targets (50):
- AR (androgen receptor): Potency 2.0199 uM
- COXFA4 (cytochrome c oxidase associated subunit FA4)
- COXFA4L2 (cytochrome c oxidase hypoxia associated subunit FA4L2)
- MT-ND1 (mitochondrially encoded NADH dehydrogenase 1)
- MT-ND2 (mitochondrially encoded NADH dehydrogenase 2)
- MT-ND3 (mitochondrially encoded NADH dehydrogenase 3)
- MT-ND4 (mitochondrially encoded NADH dehydrogenase 4)
- MT-ND4L (mitochondrially encoded NADH 4L dehydrogenase)
- MT-ND6 (mitochondrially encoded NADH dehydrogenase 6)
- MTOR (mechanistic target of rapamycin kinase)
- NDUFA1 (NADH:ubiquinone oxidoreductase subunit A1)
- NDUFA10 (NADH:ubiquinone oxidoreductase subunit A10)
- NDUFA11 (NADH:ubiquinone oxidoreductase subunit A11)
- NDUFA12 (NADH:ubiquinone oxidoreductase subunit A12)
- NDUFA2 (NADH:ubiquinone oxidoreductase subunit A2)
- NDUFA3 (NADH:ubiquinone oxidoreductase subunit A3)
- NDUFA5 (NADH:ubiquinone oxidoreductase subunit A5)
- NDUFA6 (NADH:ubiquinone oxidoreductase subunit A6)
- NDUFA7 (NADH:ubiquinone oxidoreductase subunit A7)
- NDUFA8 (NADH:ubiquinone oxidoreductase subunit A8)
- NDUFA9 (NADH:ubiquinone oxidoreductase subunit A9)
- NDUFAB1 (NADH:ubiquinone oxidoreductase subunit AB1)
- NDUFAF1 (NADH:ubiquinone oxidoreductase complex assembly factor 1)
- NDUFAF3 (NADH:ubiquinone oxidoreductase complex assembly factor 3)
- NDUFAF4 (NADH:ubiquinone oxidoreductase complex assembly factor 4)
- NDUFB1 (NADH:ubiquinone oxidoreductase subunit B1)
- NDUFB10 (NADH:ubiquinone oxidoreductase subunit B10)
- NDUFB2 (NADH:ubiquinone oxidoreductase subunit B2)
- NDUFB3 (NADH:ubiquinone oxidoreductase subunit B3)
- NDUFB4 (NADH:ubiquinone oxidoreductase subunit B4)
- NDUFB5 (NADH:ubiquinone oxidoreductase subunit B5)
- NDUFB6 (NADH:ubiquinone oxidoreductase subunit B6)
- NDUFB7 (NADH:ubiquinone oxidoreductase subunit B7)
- NDUFB8 (NADH:ubiquinone oxidoreductase subunit B8)
- NDUFB9 (NADH:ubiquinone oxidoreductase subunit B9)
- NDUFC1 (NADH:ubiquinone oxidoreductase subunit C1)
- NDUFC2 (NADH:ubiquinone oxidoreductase subunit C2)
- NDUFS1 (NADH:ubiquinone oxidoreductase core subunit S1)
- NDUFS2 (NADH:ubiquinone oxidoreductase core subunit S2)
- NDUFS3 (NADH:ubiquinone oxidoreductase core subunit S3)
- NDUFS4 (NADH:ubiquinone oxidoreductase subunit S4)
- NDUFS5 (NADH:ubiquinone oxidoreductase subunit S5)
- NDUFS6 (NADH:ubiquinone oxidoreductase subunit S6)
- NDUFS7 (NADH:ubiquinone oxidoreductase core subunit S7)
- NDUFS8 (NADH:ubiquinone oxidoreductase core subunit S8)
- NDUFV1 (NADH:ubiquinone oxidoreductase core subunit V1)
- NDUFV2 (NADH:ubiquinone oxidoreductase core subunit V2)
- NDUFV3 (NADH:ubiquinone oxidoreductase subunit V3)
- NR3C1 (nuclear receptor subfamily 3 group C member 1): Ratio Potency (uM) 2.03708 uM; Potency 2.5645 uM
- PRKAA2 (protein kinase AMP-activated catalytic subunit alpha 2)
